# HARA

Organism: Homo sapiens
Source: Enrichr library DepMap WG CRISPR Screens Sanger CellLines 2019
Set type: genes whose CRISPR knockout reduces the fitness of a cancer cell line
Resource: https://depmap.org/

Genes (511):
ABCB5 ACACA ACIN1 ACO2 ACOT2 ACTB ADAR AGAP2 AGAP6 AHCY AIFM1 AK2 AK4 AKTIP ALG10B ALG13 ANKRD11 ANKRD49 ANKRD52 ANLN AP3S1 ARFRP1 ARHGEF35 ARID2 ARL6IP6
ARPC2 ASCC3 ASNSD1 ATAD3A ATIC ATP23 ATP5F1B ATP5F1C ATP5ME ATP5PD ATP5PF ATP5PO ATP6V0E1 AVEN BCAP29 BCS1L BDP1 BIRC6 BMF BRAP BTAF1 BTF3 BUD13 C12orf75 CAP1
CCAR1 CCDC144A CCDC144NL CCDC174 CCDC38 CCDC86 CCNB1 CCNC CCNL1 CD3D CD44 CDC25A CDCA5 CDK6 CDRT15 CENPH CEP55 CEP57 CFL1 CHMP5 CHORDC1 CHRFAM7A CIT CMTR1 CNOT9
COG3 COMMD6 COX5A COXFA4 CPSF4 CRLS1 CSTF1 CTC1 CTDNEP1 CTPS1 CTU1 CXXC1 DCAF15 DCP2 DDX1 DDX11 DDX42 DDX55 DEF8 DHPS DHX33 DLAT DLST DNAAF10 DNAJB6
DNAJC19 DNAJC9 DNMT1 DOHH DPAGT1 DPY30 DRD5 DROSHA E4F1 EAF1 EDC4 EDF1 EED EEF1G EFHD2 EIF1AY EIF3K EIF4G2 ELF2 ELP2 EMC3 ENO1 ERBB2 ERBB3 EXOC1
EXOC5 EXOC8 EXOSC1 EXOSC10 EXTL3 EZH2 FAF2 FAM185A FAM25A FAM86C1P FBXW10B FDFT1 FDPS FDX1 FECH FIS1 FKBPL FPGS FTSJ3 FZR1 G6PD GAPDH GAREM1 GART GET3
GET4 GFER GFPT1 GID8 GLRX5 GLUL GMNN GNB1L GOLGA8M GPATCH1 GPHRA GTF2H2 GTF3C3 GTF3C4 GTF3C5 H2AC11 H2AC12 H2AC18 H2AC4 H2AZ1 H2BC17 H2BC21 H2BC26 H3-3B H3-5
H3C11 H4C9 HAT1 HBS1L HGS HIGD2A HIKESHI HIRA HK2 HLA-B HMGCLL1 HNRNPA1 HNRNPA2B1 HNRNPM HP HSCB HSP90B1 HUS1 HUWE1 IDH3A IDI1 IFNA16 IFNL2 IFTAP IL36R
ILK IMMT IMPDH2 ING3 INO80B IRF2 ISCA1 ISCA2 ITGB1 KANSL1 KAT5 KERA KIF14 KLF5 KMT2A KRT86 KRTAP4-7 KRTAP4-8 KRTAP5-3 KRTAP5-5 KRTAP5-8 KRTAP9-6 LAGE3 LCE5A LCMT1
LEMD2 LENG1 LENG8 LGALS9 LGALS9C LIAS LIMS1 LMO7DN LOC729020 LRRC4C LSM10 MAEA MAGED4 MARCHF5 MARS2 MAU2 MCL1 MCMBP MCPH1 MDH2 MEAF6 MED1 MED12 MED16 MED23
MED24 MED26 MED29 MED8 MIOS MIS18A MNAT1 MPHOSPH8 MRPL10 MRPL17 MRPL24 MRPL35 MRPL43 MRPL55 MRPL57 MRPL9 MRPS18A MRPS28 MRPS30 MS4A7 MSTO1 MTHFD1 MTRF1L MVD MYBL2
MYH9 NAA25 NAA38 NACA NASP NBAS NCF1 NDUFAB1 NDUFB10 NDUFB7 NFRKB NFYA NFYB NIPBL NKAPD1 NMT1 NOC3L NOL11 NOP53 NT5C1B-RDH14 NUMA1 NUP35 OCIAD1 ODR4 OGDH
ORC5 OSBP OXA1L PAF1 PARL PCNT PDAP1 PDCD2 PDCD6IP PDHA1 PELO PFAS PFDN1 PGAM1 PGS1 PI4KB PIK3C3 PIK3CA PKP4 PNISR POLR1D POLR1E POLR2M POLRMT POT1
POTED POU5F1 POU5F1B PPAN-P2RY11 PPAT PPIL1 PPP1R15B PPP2CA PPP2R3C PPP4R2 PPRC1 PRAMEF1 PRAMEF22 PRAMEF7 PRB4 PRDM10 PRKRA PRP4K PSMC5 PSMD8 PTK2 PTMS PTPA PYURF RAB10
RAB28 RAB7A RABIF RAD9A RAG1 RAP1B RAPGEF1 RBBP7 RFC1 RFK RFPL4AL1 RGPD2 RHOA RIF1 RIMBP3B RNASEK RNF145 RNF168 RPAIN RPIA RPL10 RPN1 RPN2 RPS19BP1 RRAGA
RRP36 RSU1 RTCB RTEL1 RTRAF SART1 SASS6 SCGB1C1 SCYL1 SDHB SDHD SERBP1 SFTA2 SHQ1 SKIC2 SKIC3 SLC16A1 SLC25A38 SLC35D2 SLC35F2 SLC3A2 SLC4A7 SLC7A1 SNAI2 SNAP23
SNRNP48 SNRPA SNRPC SOD2 SOFU1 SPRR1B SPRR2G SPTLC1 SPTLC2 SPTSSA SRF SRP14 SRP72 SRPRB SSX1 STIL STN1 STX4 SUB1 SUGT1 SUMO2 SUPT4H1 SUZ12 SVBP TADA2B
TAF13 TAF1D TAF2 TAF5 TAFAZZIN TAMM41 TAS2R46 TBC1D10C TBCC TBP TDP2 TELO2 TFAM TFAP4 THG1L TIMCC TIMM17A TIMM23 TIMM29 TIMM50 TIMM8A TIPARP TIPRL TMEM167A TMEM242
TMEM258 TMEM50B TOMM20 TOR1AIP2 TP63 TPRKB TRAM1L1 TRIM28 TRIM73 TRPM7 TSC1 TSC2 TSEN2 TTF1 TUBG2 TXNRD1 TYMS UAP1 UBA6 UBE2H UBE2S UFC1 UROD USP17L10 USP36
USP8 UTP3 VBP1 VCX2 VHL VMA12 VMA22 VPS16 VPS26A VPS29 VPS35 VPS37A VPS50 VPS53 WDR24 WDR26 WDR55 WDR59 WDR7 WNT6 WWTR1 XRN1 YARS2 YEATS4 YPEL5
YWHAE YY1 ZC3H13 ZNF236 ZNF431 ZNF468 ZNF574 ZNF593 ZNF705G ZNHIT6 ZRSR2
